Set: negative regulation of cell activation
Species: Homo sapiens
Database: Harmonizome dataset GO Biological Process Annotations 2023
Description: Any process that stops, prevents, or reduces the frequency, rate or extent of cell activation. (Gene Ontology, GO_0050866)
Link: http://amigo.geneontology.org/amigo/term/GO_0050866
Set type: biological process
Association: gene-biological process associations from curated gene annotations
Measurement: association by literature curation

Genes (14):
APOE, C1QTNF1, CD200, EMILIN1, F2, GPER1, LDLR, NOS3, NR1D1, PDGFA, PDGFB, PDGFRA, THBD, TREM2
